# PMC3348545-NIHMS263168-supplement-3.pdf-207-EGFR EGFR

Organism: Homo sapiens
Source: Enrichr library Rummagene kinases
Set type: gene sets mined from supplementary tables of open-access papers
Resource: https://rummagene.com/

Genes (52):
ZNF718, ZNF726, CCT6A, TRIM50, ZNF732, EGFR, ZNF595, CHCHD2P9, CRCP, TPST1, NIPSNAP2, CALN1, SEPTIN14, ZNF716, ZNF91, AUTS2, CHCHD2, VOPP1, SBDS, BCL7B, POM121B, ZNF490, VKORC1L1, PSPH, ZNF728,
ZNF99, ZNF107, RABGEF1, LANCL2, PHKG1, ZNF708, ZNF208, TBL2, ZNF117, ASL, FKBP6, TMEM248, KCTD7, SUMF2, GALNT17, ZNF90, ZNF729, NSUN5, MRPS17, BAZ1B, POM121C, FZD9, POM121, TYW1B, TYW1,
NSUN5P2, GUSB

Study: PMC3348545
